microRNA set: nucleobase-containing small molecule interconversion
Species: Homo sapiens
Database: miEAA, miRPathDB GO Biological process mature

microRNAs (6):
- hsa-miR-34a-5p
- hsa-miR-4710
- hsa-let-7b-5p
- hsa-let-7a-5p
- hsa-let-7e-5p
- hsa-let-7c-5p
